Organism: Homo sapiens
Source: miEAA, GO Annotations indirect mature

microRNAs (90):
- hsa-miR-106a-5p
- hsa-miR-106b-5p
- hsa-miR-1261
- hsa-miR-150-5p
- hsa-miR-17-5p
- hsa-miR-186-3p
- hsa-miR-186-5p
- hsa-miR-20a-5p
- hsa-miR-20b-5p
- hsa-miR-224-3p
- hsa-miR-302a-3p
- hsa-miR-302b-3p
- hsa-miR-302c-3p
- hsa-miR-302d-3p
- hsa-miR-302e
- hsa-miR-3133
- hsa-miR-3147
- hsa-miR-3153
- hsa-miR-3190-3p
- hsa-miR-3622b-5p
- hsa-miR-3688-5p
- hsa-miR-372-3p
- hsa-miR-373-3p
- hsa-miR-3938
- hsa-miR-425-5p
- hsa-miR-4289
- hsa-miR-4302
- hsa-miR-4425
- hsa-miR-4436a
- hsa-miR-450a-1-3p
- hsa-miR-454-5p
- hsa-miR-4668-5p
- hsa-miR-4694-3p
- hsa-miR-4694-5p
- hsa-miR-4700-3p
- hsa-miR-4707-3p
- hsa-miR-4707-5p
- hsa-miR-4731-3p
- hsa-miR-4731-5p
- hsa-miR-4752
- hsa-miR-4794
- hsa-miR-4801
- hsa-miR-5000-3p
- hsa-miR-506-5p
- hsa-miR-5089-5p
- hsa-miR-512-3p
- hsa-miR-519d-3p
- hsa-miR-520a-3p
- hsa-miR-520b-3p
- hsa-miR-520c-3p
- hsa-miR-520d-3p
- hsa-miR-520e-3p
- hsa-miR-520g-3p
- hsa-miR-520h
- hsa-miR-522-3p
- hsa-miR-526b-3p
- hsa-miR-541-5p
- hsa-miR-548a-3p
- hsa-miR-548ar-3p
- hsa-miR-548az-3p
- hsa-miR-548e-3p
- hsa-miR-548f-3p
- hsa-miR-548u
- hsa-miR-5584-5p
- hsa-miR-5589-5p
- hsa-miR-6069
- hsa-miR-6077
- hsa-miR-619-5p
- hsa-miR-644a
- hsa-miR-6504-3p
- hsa-miR-6506-5p
- hsa-miR-6512-5p
- hsa-miR-664a-5p
- hsa-miR-670-3p
- hsa-miR-6733-5p
- hsa-miR-6739-5p
- hsa-miR-6750-5p
- hsa-miR-6778-3p
- hsa-miR-6822-5p
- hsa-miR-6833-5p
- hsa-miR-6883-3p
- hsa-miR-7-5p
- hsa-miR-7108-3p
- hsa-miR-7151-3p
- hsa-miR-7161-5p
- hsa-miR-8087
- hsa-miR-891a-3p
- hsa-miR-892b
- hsa-miR-93-5p
- hsa-miR-9500

microRNA set: D-lactate dehydrogenase activity (GO:0008720)
